# WP474 Endochondral Ossification

Organism: Homo sapiens
Source: miEAA, miRWalk Pathways mature

microRNAs (149):
- hsa-let-7a-5p
- hsa-let-7b-5p
- hsa-let-7c-5p
- hsa-let-7d-5p
- hsa-let-7e-5p
- hsa-miR-1-3p
- hsa-miR-100-5p
- hsa-miR-101-3p
- hsa-miR-103a-3p
- hsa-miR-106a-5p
- hsa-miR-106b-5p
- hsa-miR-107
- hsa-miR-10a-5p
- hsa-miR-122-5p
- hsa-miR-1226-3p
- hsa-miR-1229-3p
- hsa-miR-124-3p
- hsa-miR-125a-5p
- hsa-miR-125b-5p
- hsa-miR-126-3p
- hsa-miR-128-3p
- hsa-miR-1301-3p
- hsa-miR-130a-3p
- hsa-miR-130b-3p
- hsa-miR-132-3p
- hsa-miR-133a-3p
- hsa-miR-133b
- hsa-miR-134-5p
- hsa-miR-135b-5p
- hsa-miR-138-5p
- hsa-miR-139-5p
- hsa-miR-140-5p
- hsa-miR-141-3p
- hsa-miR-143-3p
- hsa-miR-145-5p
- hsa-miR-146a-5p
- hsa-miR-147a
- hsa-miR-148b-3p
- hsa-miR-149-3p
- hsa-miR-150-5p
- hsa-miR-152-3p
- hsa-miR-155-5p
- hsa-miR-15a-5p
- hsa-miR-15b-5p
- hsa-miR-16-5p
- hsa-miR-17-5p
- hsa-miR-181a-5p
- hsa-miR-181b-5p
- hsa-miR-182-5p
- hsa-miR-183-5p
- hsa-miR-185-5p
- hsa-miR-186-5p
- hsa-miR-18a-3p
- hsa-miR-18a-5p
- hsa-miR-18b-5p
- hsa-miR-192-5p
- hsa-miR-193b-3p
- hsa-miR-194-5p
- hsa-miR-195-5p
- hsa-miR-196a-5p
- hsa-miR-196b-5p
- hsa-miR-199a-5p
- hsa-miR-19b-3p
- hsa-miR-200b-3p
- hsa-miR-200c-3p
- hsa-miR-204-5p
- hsa-miR-205-5p
- hsa-miR-20a-5p
- hsa-miR-20b-5p
- hsa-miR-21-5p
- hsa-miR-212-3p
- hsa-miR-215-5p
- hsa-miR-22-3p
- hsa-miR-221-3p
- hsa-miR-222-3p
- hsa-miR-223-3p
- hsa-miR-23b-3p
- hsa-miR-24-3p
- hsa-miR-25-3p
- hsa-miR-26b-5p
- hsa-miR-27a-3p
- hsa-miR-27b-3p
- hsa-miR-296-3p
- hsa-miR-299-5p
- hsa-miR-29a-3p
- hsa-miR-29b-3p
- hsa-miR-29c-3p
- hsa-miR-301a-3p
- hsa-miR-302a-3p
- hsa-miR-302b-3p
- hsa-miR-302c-3p
- hsa-miR-302d-3p
- hsa-miR-30a-5p
- hsa-miR-30b-5p
- hsa-miR-30c-2-3p
- hsa-miR-30c-5p
- hsa-miR-30d-5p
- hsa-miR-3176
- hsa-miR-32-5p
- hsa-miR-320a-3p
- hsa-miR-324-3p
- hsa-miR-330-3p
- hsa-miR-331-3p
- hsa-miR-335-5p
- hsa-miR-338-3p
- hsa-miR-33a-5p
- hsa-miR-342-3p
- hsa-miR-34a-5p
- hsa-miR-34b-3p
- hsa-miR-34b-5p
- hsa-miR-361-5p
- hsa-miR-365a-3p
- hsa-miR-372-3p
- hsa-miR-373-3p
- hsa-miR-375-3p
- hsa-miR-376a-3p
- hsa-miR-376c-3p
- hsa-miR-378a-3p
- hsa-miR-383-5p
- hsa-miR-423-5p
- hsa-miR-424-5p
- hsa-miR-433-3p
- hsa-miR-451a
- hsa-miR-455-3p
- hsa-miR-484
- hsa-miR-497-5p
- hsa-miR-499a-5p
- hsa-miR-503-5p
- hsa-miR-504-5p
- hsa-miR-505-5p
- hsa-miR-520g-3p
- hsa-miR-520h
- hsa-miR-532-5p
- hsa-miR-615-3p
- hsa-miR-615-5p
- hsa-miR-633
- hsa-miR-7-5p
- hsa-miR-744-5p
- hsa-miR-769-3p
- hsa-miR-877-3p
- hsa-miR-877-5p
- hsa-miR-9-5p
- hsa-miR-92a-3p
- hsa-miR-92b-3p
- hsa-miR-93-3p
- hsa-miR-93-5p
- hsa-miR-96-5p
- hsa-miR-98-5p
- hsa-miR-99a-5p
